pronuclear morphology defective early emb
Caenorhabditis elegans, WormBase phenotype annotations

Pronucleus morphology is atypical in the inviable embryo.

Identifier: WBPhenotype:0001159
Parent terms: is a pronucleus centrosomes defective early emb
Child terms with annotated genes: pronuclear size defective early emb (36); pronuclear envelope morphology defective early emb (6)

Genes whose perturbation gives this phenotype (4):
- air-2 (Aurora/IPL1-related protein kinase 2): (RNAi) WBPaper00004303
- bir-1 (Chromosomal passenger complex protein bir-1): (RNAi) WBPaper00004303
- mei-1 (Meiotic spindle formation protein mei-1): (RNAi) WBPaper00006311
- cks-1 (Cyclin-dependent kinases regulatory subunit): (RNAi) WBPaper00004803

Further genes annotated to more specific terms (37):
aos-1, aspm-1, attf-2, cin-4, cyb-1, cyb-2.1, cyb-2.2, cye-1, F33D11.10, icp-1, ify-1, klp-16, klp-18, knl-3, lin-5, mel-28, memi-3, mesp-1, mix-1, ndc-80, npl-4.1, npl-4.2, npp-9, nud-1, puf-3,
ran-1, ran-3, rga-3, rpa-1, sart-3, sds-22, syf-1, T10B5.3, top-2, vrk-1, wdr-20, zyg-11
